Transcription factor: CREB3L1 (cAMP responsive element binding protein 3 like 1)
Species: Homo sapiens
Database: ChEA3 tissue library, endocrine glands
Content: genes co-expressed with the factor in samples of this tissue

Co-expressed genes (300):
CENPH, TAF13, BCL10, RP11-58E21.1, RP11-461G12.2, NOP16, PROCR, FUZ, LACTB, MTND4P16, HROB, SMN1, MTRNR2L5, SLC19A4P, ADAM5, RP11-77H9.1, MAGED4B, COX7A2L, PTGER1, CPM, MTCO1P53, PHF6, GSDMA, HARBI1, ALDH1B1,
FADS3, ATP5PB, NFATC2IP, CEACAM1, TIMM9, RPL34P1, LIX1L, C4orf36, TBCB, PLIN2, FUT2BP, PIMREG, SMAGP, HCCS, TRMT10C, LOX, RP11-34P1.2, CIMIP2A, CTD-2287O16.1, KCNG4, CLDN18, ARHGDIG, RP11-192H23.4, JPT1, MRM3,
SPC25, LIPT1, KLHL7, ZNF726, NDUFS2, HMGB3, FBXW10, IFI27L2, SLC18B1, HSPA13, RP11-665C16.9, ZFHX4, FKBP9P1, P2RX3, PCDHB11, MTCO1P42, HMGB1P5, RP4-765C7.2, RP1, TIPE3, FSCN3, PPP1R14B, AL353898.1, MRPL2, MAGEC1,
SYCP3, LRRC3, KRT8P20, AKAP5, GSTA2, COX6C, ZNF71, CA9, MTND5P10, XAGE5, SLIRP, ZDHHC9, RP1-296G17.3, HTR1D, TUBAP2, HSP90AB2P, ACP7, CLPP, PDHX, HLA-V, WNT9A, ZNF230, RPL21P129, FOXRED1, LCTL,
CKAP4, RPAP3, CCBE1, ATP6V1F, HGS, RCE1, SPOCD1, ST7L, PDPN, CTH, ZCCHC10, CDK2AP2P1, AC114812.5, GTSF1, FBXO27, ZSCAN2, HOXC6, NDUFB3, RP11-343H5.4, B4GALT2, AC073900.4, EEF1A1P24, MRPS22, ZNF284, ANKRD19P,
MAGEH1, CEP15, AC012501.3, DAZL, RP11-298I3.5, RP11-1042B17.1, SPINT4, EIF4EBP1, RPL15P2, ATP8B3, ADAMTS12, LEPROTL1, UQCC4, SMN2, TIPIN, OR7E24, CDK5, RAD9A, BMP3, FAM151B, UBE2D2, SAMD3, RPL21P119, AS3MT, LRRC42,
SPATS2, HSCB, ALPG, CCZ1, RP11-325E14.2, ABC7-42404400C24.1, SNAPC2, RP11-67P15.1, RP11-1082L8.1, MTND2P24, EEF1A1P19, LA16C-60G3.6, RPSAP36, DSC3, HAUS4, SEMA4F, TMEM81, MDH2, MTND5P13, MRPL52, RP11-807H22.5, RP11-346D6.4, SNRPE, MTND2P9, CEP41,
MTND5P29, RMI1, RP1-39G22.4, SATL1, GBP6, TREX2, BLOC1S2P1, MORF4L2P1, CTB-63M22.1, AE000660.4, LY6G5C, ACBD7, DPPA4, RPL21P110, NAP1L1P1, PDLIM2, GSTA1, DMC1, RP11-208P4.1, TSLIG3C, RPL19P11, MTND4P12, H2BP6, MTCO1P15, PABIR3,
RP11-33O4.2, AC144530.1, SLC13A3, B3GNT6, OR7D1P, P3H1, KNOP1P5, C8orf89, AP1S1, TK1, CLPS, NIM1K, NECAB1, GPX1, MTND5P8, HBZP1, ATP6V0A4, NDUFS5P5, MTCO1P18, SEC22A, KHDC1P1, KLHL32, RCC2P8, RP1-232L24.2, ACTG1P20,
HMGN1P18, RRAGA, KATNBL1P6, MTCO1P19, SLC51A, OR4C4P, RP11-691N7.6, FRMD5, RPL31P61, RPSAP40, TARS1, ATF4P3, RP11-7F17.1, CGB2, FLYWCH2, POTEI, FBXO17, MTND4P13, CENPBD1P, LIN28A, RP11-718L23.1, TAC3, RP4-604A21.1, CTC-518B2.8, RP11-760D2.10,
CYP24A1, CLIP2, EEF1E1, OOEP, TECRL, AC113404.1, SNRPCP10, SPRR2B, PHF13, TTC16, RPL23AP65, GAPDHP45, DYNLL1P1, MALSU1, FNDC5, TMEM132A, POLB, SNIP1, RP11-169K19.1, DASS-312M4.10, ASIC2, MTCO1P12, MEIOB, GATC, RP11-757G14.3,
REG4, SNRPB2, CCL3, TRIM15, SNX6, RP4-730K3.3, YY2, RP1-66C13.4, CH17-262O2.1, NRIP3, CDA, ST13P18, GTF2E1, PCDH11Y, MAGEB3, ENPP6, AC016739.2, LRG1, FKBP14, HSPD1P16, CPPED1, KIAA0930, TIMM29, RP3-476K8.4, RAD51
